cellular response to mechanical stimulus
Candida tropicalis MYA-3404, Gene Ontology annotations

Any process that results in a change in state or activity of a cell (in terms of movement, secretion, enzyme production, gene expression, etc.) as a result of a mechanical stimulus.

Identifier: GO:0071260
Synonyms: cellular mechanical stimulus response
Parent terms: is a response to mechanical stimulus; is a cellular response to abiotic stimulus; is a cellular response to external stimulus
Aspect: biological process
Evidence codes: IEA electronic annotation

Genes annotated directly: acts upstream of or within, IEA (6):
CCH1, CHS3, CRZ1, MID1, MNS1, PMR1
